Organism: Macaca mulatta
Source: Gene Ontology annotations
Aspect: molecular function
Evidence codes: IEA electronic annotation

Genes annotated directly (1):
- GATB (glutamyl-tRNA amidotransferase subunit B): enables, IEA

Further genes annotated to more specific terms (7):
ASNS, CAD, CPS1, GMPS, NADSYN1, PFAS, QRSL1

GO term: carbon-nitrogen ligase activity, with glutamine as amido-N-donor
Catalysis of the transfer of the amide nitrogen of glutamine to a substrate. Usually composed of two subunits or domains, one that first hydrolyzes glutamine, and then transfers the resulting ammonia to the second subunit (or domain), where it acts as a source of nitrogen.
Identifier: GO:0016884
Parent terms: is a ligase activity, forming carbon-nitrogen bonds
Child terms with annotated genes: GMP synthase (glutamine-hydrolyzing) activity (1); NAD+ synthase (glutamine-hydrolyzing) activity (1); asparagine synthase (glutamine-hydrolyzing) activity (1); carbamoyl-phosphate synthase (glutamine-hydrolyzing) activity (2); phosphoribosylformylglycinamidine synthase activity (1); glutaminyl-tRNA synthase (glutamine-hydrolyzing) activity (2)
